# fructose-6-phosphate binding

Organism: Candida albicans SC5314
Source: Gene Ontology annotations
Aspect: molecular function
Evidence codes: IBA biological aspect of ancestor; IEA electronic annotation

Binding to fructose 6-phosphate.

Genes annotated directly (2):
- PFK2 (6-phosphofructokinase subunit beta): enables, IEA; IBA
- PFK1 (6-phosphofructokinase subunit alpha): enables, IBA

Identifier: GO:0070095
Synonyms: fructose 6-phosphate binding
Parent terms: is a anion binding; is a carbohydrate derivative binding
